# phosphomannomutase activity

Organism: Drosophila melanogaster
Source: Gene Ontology annotations
Aspect: molecular function
Evidence codes: EXP inferred from experiment; IBA biological aspect of ancestor; IEA electronic annotation; ISS sequence or structural similarity

Catalysis of the reaction: alpha-D-mannose 1-phosphate = D-mannose 6-phosphate.

Genes annotated directly (1):
- Pmm2 (Phosphomannomutase type 2): enables, EXP PMID:26940433; IEA; ISS; IBA

Identifier: GO:0004615
Parent terms: is a intramolecular phosphotransferase activity
